GO term: extraction of mislocalized protein from ER membrane
Species: Schizosaccharomyces pombe
Database: Gene Ontology annotations
Description: The removal of a mislocalized protein from the endoplasmic reticulum (ER) membrane.
Identifier: GO:0140569
Parent terms: is a extraction of mislocalized protein from membrane
Aspect: biological process
Evidence codes: ISS sequence or structural similarity

Genes annotated directly (1):
- cta4 (P-type calcium transport ATPase Cta4): involved in, ISS
